NCOR 22465074 ChIP-Seq MACROPHAGES Mouse
Mus musculus, Enrichr library ChEA 2022

Study: PMID:22465074
Set type: target genes near binding peaks of a transcription factor in ChIP experiments
Resource: https://maayanlab.cloud/chea3/

Genes (1604):
Anp32b, Stx6, Fgd6, Nab1, Trim47, B4galnt1, Cd151, Ino80d, Lbr, Sned1, Lif, Bin3, Dbnl, Arsg, Arhgap31, Rimbp3, Tmem53, Ecm1, Aggf1, Gnb2, Ccni, Unc13d, Sost, Fabp1, Lst1,
Fndc3a, Arid5b, Wdr19, Trabd, Hk2, Steap3, Wdfy4, Strap, C1qtnf2, Naa16, Limd2, Fbxo48, F5, Rps12, Fcf1, Pou2af1, Igfbp6, Cdk12, Atg9b, Dcaf8, Igfbpl1, Slc39a1, Tac4, Rps6ka2, Pdpk1,
Mettl6, Tgm2, Aig1, Gnl1, Arl4c, Cmpk2, Lmln, Hic2, Pdcd1lg2, Nfe2l2, Pon2, Tspo, Ift20, Bbs10, Unc119, Apbb2, Zc3h8, Rnf41, Xpr1, Map4k1, Stk16, Sf3b1, Atp6v1e2, Lmbrd1, Gbgt1,
Asgr2, Snx2, B4galt3, Apex1, Arf4, Dyrk2, Capn2, Rffl, Rgs2, Tmem185b, Cox16, Tmigd1, Tubb6, Ppm1m, Tns3, Mdm4, Tm9sf2, Tmem170b, Ahctf1, Osbpl8, Fam50b, Marcks, Cfl2, Arhgap9, Plac8,
Inpp5d, Pwp1, Vim, Cep290, Naa30, Coq10b, Hdac2, Serpinb2, Guca2a, Gbf1, Gorab, Il10, Spred1, Nup88, Tor1aip1, Tor1aip2, Tmem106a, Wrnip1, Atl3, P2rx7, Uap1, Aph1a, Cradd, Clptm1l, Abcc5,
Taf8, Ranbp9, Naa20, Osbpl11, Hhex, Cd14, Ccr9, Sp140, Arhgap18, Tjp1, Fpr1, Glipr2, Mag, Gpr3, Dusp28, Fcrlb, Hnrnpab, H6pd, Cript, Dhx9, Kif13a, Dpp9, Apoe, Omd, Orm1,
Lyn, Tomm6, Ppm1h, Rnf145, Plk2, Gfi1, Nos2, Zpbp2, Sgk1, Yy1, Pstpip2, Flcn, Ier3ip1, Pum1, Kctd12, Itsn1, Tmem164, Aox1, Inhba, Atg2b, Hfe, Micall2, Agps, Gbp3, Pgap2,
Fastkd1, Retnlb, Sh2b1, Atg5, Prkar1a, Tnk2, Ehd4, Ralb, Stat1, Asb13, Bhlhe40, Tlr5, Trappc3, Htr2b, Csnk1e, Lgals3bp, Dapl1, Rpf2, Lrrc66, Gypc, Hdac9, Traf3, Adipoq, Hexb, Sipa1,
Supv3l1, Ipo5, Tex22, Il1r1, Ifitm3, Il18rap, Lpin2, Acot7, Rab30, Fzr1, Zbtb7a, Ap1b1, Snx20, Slc22a4, Degs1, Impa2, Mink1, Ube2v1, Glis3, Angptl7, E2f3, Kcnj2, Cflar, Rabggtb, Fnip1,
Rilpl2, Dgkz, Vps54, Fyttd1, Rdm1, Galnt7, Socs2, Tnfaip8, Clcf1, Speg, Cggbp1, Ppp1r15b, Ccdc93, Ankhd1, Cabp1, Mpg, Msr1, Foxb2, Gab2, Trmt11, Fbxo33, Zdhhc18, Igf1, Grn, Dek,
Rpl27a, Zc3hav1, Cd300c, Stx11, Chka, Psmb8, Chmp4b, Lrp11, Slfn5, Hpcal1, Smg5, Snx3, Fkbp1b, Kremen1, St6galnac6, Tmem11, Tpm4, Vezf1, Ptpn21, Treml4, Osgepl1, Ubash3b, Slc25a3, Sstr4, Syngr2,
Ercc5, Spry2, Sec63, Zdhhc7, Dync1i2, Smg7, Smox, B9d1, Pi4k2a, P2ry12, Nr4a2, Sp2, Zswim6, Tk2, Dcaf12, Gpr65, Cyp26a1, Khsrp, Capn8, Blvrb, Tifab, Ipmk, Psma5, Fbxo11, Cbx4,
Rb1cc1, Crk, Fcrl1, Tgfbi, Lpcat2, Ccrl2, Skil, Ralgps2, Clk1, Zbtb1, Wipi2, Rmnd1, Rapgefl1, Sgpp1, Spp1, Rsbn1, Ctnnb1, Atp6v0a1, Adra1a, Senp2, Rptor, Cutc, Tsc22d1, Ttc32, Tmem63a, Myo6,
Atp6v0c, Pex7, Farsb, Pip4k2b, Lrrc27, Por, Csk, Map3k14, Lilrb4a, Kcnk6, Nfatc1, Ccnd3, Gng12, Atox1, Ppp2r5a, Got1, C1qtnf9, Atp13a3, Eid3, Sec14l1, Bivm, Entpd6, Aldh3b1, Nab2, Rhoc,
Mrpl27, Sgsh, Tomm20, Kcnn4, Arl5c, Zfp36l1, Wtap, Mmp19, Ipcef1, Rab3gap2, Ptgs2, Mtg1, Zfp62, Gapdh, G3bp1, Ppp2ca, Elk3, Abca3, Arhgap25, Txndc5, Cep350, Arl16, Pygl, Cnnm4, Slc6a6,
Apoa2, Rps15a, Zc3h7a, Myoz1, Eif1, R3hdm1, Gjd3, Cab39, Guca2b, Mettl14, Zfand5, Atf3, Ndufs8, Hat1, Mgst2, Cops5, Mrpl30, SIGLEC5, Cndp2, Fam20b, Tmem37, Sh3pxd2a, S100a10, Myo1c, Nmi, Rtn4,
Foxo3, Mocs1, Cnksr3, Lhfpl2, Gng10, Slc25a39, B4galt1, Hlx, Idh3b, Jmjd6, Sack1f, Ifnar2, Pdcd6, Ly6g5b, Cisd2, Acvr1b, Rap1a, Rnf217, Tmco1, Slc46a1, Pdlim5, Ext1, Lgmn, Gimap6, Ccdc117,
Wdr12, Use1, Sucla2, Khnyn, Med11, Ly9, Hus1b, Gtf2h2, Smurf1, Peli1, Upf1, Cep152, Ptges2, Lipa, Pld3, Naa50, Commd8, Ifngr1, Bcas3, Adi1, Prdm15, Slc26a2, Tagln2, Btf3, Mapk7,
Tmem40, Cxcl3, Traf3ip3, Aph1b, Smpdl3a, Serpinb12, Osbpl9, Siglec1, Socs1, Nus1, Traf1, Dna2, Sp3, Nrip1, Snx14, Mapk6, Ncln, Larp1, Sucnr1, Mbnl2, Scrt2, App, Nek9, Rabepk, F7,
Vps4a, Ndufs2, Gtpbp2, Junb, Lpgat1, Serpinb11, Gnpnat1, Zhx1, Stk11, Ctsb, Rps27a, Cnih4, Gigyf2, Ulk1, Pphln1, Rictor, Btbd17, Acadl, Dennd4b, Parp14, Cpd, Aldh9a1, Dse, Slc25a10, Pdgfc,
Lancl2, Naglu, Abi3, Rrm2b, Spem1, Angpt1, Ccnd2, Cyb5r1, Jup, Slc40a1, Atxn7l3, Fbf1, Pdk1, Cpne3, Cables2, Cd28, Grpel2, Chmp6, Sh3bp5, Coro1b, Dbt, Hivep1, Pla2g4a, Lix1, Angel1,
Sh3bgrl3, Mcrs1, Mbtd1, Zbtb7b, Jag1, Sfxn3, Dram1, Foxs1, Stac2, Tra2b, Vav3, Rnf126, Uqcrq, Arhgap12, Nav1, Rps6ka5, Pigv, Gltp, Prpf4b, Cfh, Fbxo30, Me2, Plaur, Mad2l1bp, Il1a,
Sppl3, Dtx3, Vdac1, Rhoq, Alms1, Eef1b2, Ggnbp2, Plin3, Nt5dc1, Klf4, Npas2, Ugp2, Slc38a10, Tm6sf1, Klhl22, Cd84, Lamp1, Max, Entpd5, Gga3, Pnrc1, Grb2, Son, Sdcbp, Sqstm1,
Xylt2, Tsen54, Fbxw11, Gemin4, Rnf103, Jun, Dcaf11, Rrp12, Stat2, Tab2, Ptprs, Msn, Tmbim4, Asf1a, Tcn2, Rnf186, Ccdc138, Sh2b2, Rtn3, Sema4c, Add3, Creg1, Nxn, Traf7, Tada1,
Nherf1, Kcnh4, Nlrp3, Rap1b, Baz2a, Brpf1, Tfdp1, Ninj1, Adrb2, Pcdhgb4, Tmem161b, Trem1, Cd48, Uvrag, Slc15a4, Zdhhc5, Mllt10, Armc3, Ap2m1, Rbm45, Bcl10, Tor1a, Prr13, Hif1a, Gsta3,
Ccdc112, Prtn3, Itgav, Marveld1, Il1rl2, Gzma, Casp8, Rhobtb1, Ppm1l, Mrps23, Prex1, Ttc3, Itgb2, Agtpbp1, Bcdin3d, Reep3, Cisd1, Smyd3, Cs, Nfil3, Tprn, Jund, Copa, Egr4, Irf7,
Ldhb, Rpl31, Tmbim1, Mettl13, Ptbp1, Cd300lf, Rnasel, Golm1, Mgat5, Nos1ap, Ankrd16, Rhebl1, Klhl12, Rcbtb2, Taldo1, Mycbp2, Parvg, Elovl1, Ucp2, Lat2, Ccl4, Ugcg, Nrp2, Slc25a37, Lhx4,
Mmp14, Adap2, Gpt, Osbpl1a, Abi1, Cited2, Pcdha6, Ptp4a2, Gpr150, Dusp22, Ovgp1, Angptl3, Morc3, Ndufs7, Gosr1, Zfp36, Ube2j2, Znrf3, Ube2b, Rpe, Actr1b, Slc35f5, Lactb2, Actg1, Fdps,
Cul3, Tmbim6, Apoc1, Dclre1a, Btn1a1, Arhgef2, Vps53, Plau, Trim13, Nfat5, Ypel2, Ino80, Cyfip2, Ppp3cc, Myl6, Pa2g4, Cdc42se1, Plekhm3, Nuak2, Pdxk, Stat6, Nadk, Kctd6, Pml, Teddm1a,
Pgam1, Cnot8, Per1, Dlgap4, Nudt16l1, Gamt, Rap2b, Sfmbt1, Riok3, Tnfrsf14, Dgkg, Il10rb, Snapc1, Rassf3, Cd40, Trps1, Lysmd1, Atic, Tmcc3, Leprot, Nt5dc3, Nans, Nr1h3, Aifm3, Apoc2,
Gfod1, Acot2, Pgap1, Adora2b, Lnpep, Slc16a13, Ublcp1, Mis12, Rnf115, Srd5a3, Nudt4, Ralgapa1, Tor3a, Timeless, Gas2l3, Lrch4, Cdk5rap2, Ints6, Gpx4, Klf13, Tmod1, Maml3, Ncoa2, Ccdc69, Lrrc8d,
Ogt, Hspa4, Gls, Gpr55, Ahnak, Actb, Rasa3, Plek2, Dph5, Mertk, Traf2, Maf1, Ppp1r12a, Jak2, Cd300a, Vamp4, Kctd20, Polr2a, Mrps28, Ksr2, Kcnk7, Zfp41, Fpr2, Nms, Fsd1l,
Fdft1, Wdr26, Slamf6, Phospho1, Ptger4, Pten, Xbp1, Ncoa4, Mr1, Ctrc, Camta1, Dlst, Stap1, Bach1, Itm2b, Ppp1r12b, Hivep2, Mthfd1l, Tuba4a, Kif3b, Mfhas1, Ubc, Dot1l, Saa4, Arhgap4,
Ly96, Sec24d, Rbm43, Rragc, Litaf, Slc35c1, Etv1, Ip6k3, Cyb5r3, Fgr, Tm4sf19, Muc20, Ticam2, Wasf2, Stx8, Trim25, Camk2d, Cdk18, Chpt1, Engase, Tmem184b, Dusp3, Glb1l, Stab1, Abhd15,
Usp53, Dnm1l, Dpm1, Npepps, Poldip3, Scyl3, Esyt1, Psme4, Psen2, Ndel1, Rhob, Map4k3, Rabif, Arg2, Syne1, Slc11a1, Ccl5, G0s2, Heatr5a, Sun2, Ncf2, Zbtb39, Atg7, Igsf8, Gale,
Wdfy1, Dhrs13, Pign, Tnfaip2, Tlr4, Coasy, Ube2l6, Tram1, Csrp1, Nr1d1, Psmd5, Wdfy2, Ptafr, Cabyr, Itgae, Bmp10, Tbc1d8, Clasp1, Vps26a, Ptpro, Med13l, Mbd6, Nsd1, Ccdc6, Snx11,
Tgfbrap1, Fbxo28, Slc36a2, Wnt1, Wbp11, Gcc2, Tmem87b, Hopx, Trip12, Anxa7, Napb, Tcf4, Myo1g, Drc8, Arhgap17, Stambpl1, Caprin1, Dpp7, Avpi1, Tnfaip8l2, Map3k8, Ppp2r5c, Rab32, S100a6, Sbno1,
Bmpr2, Hsp90ab1, Ywhab, Mtmr3, Mrpl11, Rgl2, Kctd18, Mtdh, Klhl21, Cd69, Yars2, Tmem135, Ptprc, Trim45, Spag7, Ptprr, Chd1, Ly86, Pik3r5, Gpr141, Pecam1, Neurl2, Exo1, Pdcd10, Il6st,
Slc43a2, Ncoa3, Ube2f, Taf13, Patl1, Ptrh2, Socs5, Raph1, Stard3nl, Clta, Cd38, Cxcr4, Lfng, Sar1a, Dedd, Cd244a, Gngt2, Snx4, Acvr2a, Fcer1g, Mgat4b, Ndc80, Naa25, Dr1, Ccdc106,
Gstm1, Cux1, Clcn2, Arpc5, Nbeal1, Ap3m1, Pparg, Dusp5, Dnajc10, Tnfaip3, Ctu1, Abcc1, Pigt, Sap30, Pik3cg, Cd52, Adora2a, Mipep, Fchsd2, Chst12, Pmp22, Cry1, Rnf166, Wbp2, Rnf169,
R3hdm2, Ywhae, Tal1, Gstt2, Cnpy2, Traf5, Fcgr2b, Dlat, Rcsd1, Myc, Hdgf, Hnrnpu, Brd1, Tmem17, Ormdl2, Tpra1, Tpd52l2, Pitpnc1, Pdlim7, Arrdc3, Paqr7, Pla2g3, Gabarap, Zfp90, Ctsz,
Cdc42se2, Gnb1, Gch1, Bcat2, Ercc6, Tbc1d5, Plekho1, Meis1, Tbkbp1, Tra2a, Blcap, Vcan, Phf10, Bid, Mxi1, Rnf130, Mat2b, Bend6, Upp1, Taf2, Bcl2l2, Ivns1abp, Nckap5l, Fus, Mynn,
Krcc1, Eif4ebp1, Fzd7, Tnfsf18, Cpeb2, Rab14, Unk, Trim39, Ikbke, Il23a, Ggn, Chst11, Ypel5, Entpd4, Pde7b, Kcnip3, Epas1, Bclaf1, Ccl2, Ptk2, Pdxdc1, Hmgcr, Wipi1, Prr3, Fyco1,
Fam117b, Fam174a, Tiprl, Mlxip, Pkdcc, Stk24, Trim33, Hs6st1, Tm9sf3, Wipf1, Slc38a2, Alkbh5, Asb3, Tuba1b, Atf7, Egr3, Slain2, Sash3, Ctdp1, Ddx24, Tlr2, Aff4, Rnf149, Apaf1, Rbm15b,
Prmt1, Tbpl1, Lpxn, Ltbp1, Ptger2, Eps15, Mapk11, Plbd1, Laptm4a, Tmed10, Sesn2, Zmynd8, Tuba1c, Gadd45g, St6galnac4, Glipr1, Ptpn22, Tcp11l2, Ctsd, Faf2, Tspan31, Slc2a6, Aldoa, Dynll2, Pram1,
Ranbp2, Hexim2, Galnt2, Clip1, Abca9, Cic, Calm1, Rnpep, Drc12, Usp25, Sdc3, Stat3, Nod1, Ccdc54, Trpm5, Fancg, Rbm38, Gcnt1, Slc25a43, Eml2, Gpr18, Rgs1, Rad18, Col13a1, Echdc1,
Elmo2, Dusp23, Denr, Cyp8b1, Phyhd1, Psmb10, Mki67, Aftph, Riok2, Cnot12, Rps4x, Spef2, Rnf14, Cbl, Cdc40, Txnrd1, Itsn2, Polm, G6pc3, Amz2, Tmem177, Phlda1, Fastkd3, Coro7, Fabp7,
Iqgap2, Rin3, Runx1, Tmem38b, Chuk, Kcnk13, Gse1, Gpx1, Lrrfip2, Tbc1d10a, Cyp27a1, Rarg, Slc12a9, Rock1, Akap7, Naca, Atf6, Wdr7, Pdik1l, Cd276, Slc39a10, Plagl2, Arsb, Rab11b, Nfkb1,
Map2k3, Mgat4a, Tal2, Gtf2a1, Idi1, Ang, Cyth1, Snx32, Erlin1, Fxyd5, Celf3, Ggt5, Scml4, Il15ra, Glud1, Rnf144b, Alg3, Igsf6, Ssh2, Usf1, Snx13, Art4, Kif14, Snx24, Sft2d2,
Hax1, St3gal1, Setdb2, Csf2, Ap1g1, Rcan1, Akap10, Hk3, Itgb3, Sgpl1, Golph3l, Nkain4, Ndufa12, Ehd1, Nfya, Ier5, Ppp1r13b, Slamf9, Ing4, Klhdc2, Tifa, Gmip, Mmp8, Clec1b, Ap4s1,
Rusc2, Rara, Ubxn4, Fhod1, Arhgap27, Akt1, Cryl1, Zcchc2, Nufip2, Ccdc28a, Capza2, Edf1, Pkd1l2, Zscan29, Actr3, Tmem278, Flrt2, Samsn1, Htra2, Atp6v1g3, Psmd7, Sos2, Arhgdia, Rit1, Cd180,
Seh1l, Rbm14, Il15, Tnfrsf11a, Hnrnph1, Synj1, Cltc, Armc7, Gmppa, Man2a2, Ado, Helb, Rab21, Llgl1, Smap1, Pik3r3, Esd, Psap, Xdh, Daglb, Hspa5, Capn10, Pigw, Capzb, Nrbf2,
E2f2, Gsto1, Brf1, Nras, Trim27, F3, Rcc2, Zc3h12d, Mnt, Tapt1, Spen, Eif4a1, Inpp5b, Rmnd5b, Nqo2, Cdk7, Rc3h1, Usp54, Gmds, Rnf38, Adcy10, Zc3h11a, Pou3f1, Tomm20l, Daxx,
Tnip1, Parp8, Tpp2, Arhgap30, Slc35b1, Tnks2, Dazap1, Slc6a4, Pdhb, Nfe2l1, Ifit2, Ahi1, Dcaf7, Dapk3, Scamp1, Eea1, Sh3bp4, Slc11a2, Asb1, Ptgr2, Rnf185, Gas7, Cd300e, Dock10, Glt8d2,
Calcrl, Itih1, Cdk13, Sav1, Prep, Hspe1, Tnrc6b, Ppp1r9b, Pxk, Arpc2, Zeb2, Casp2, Cd47, Evi2b, Stk40, Syngr3, Prdm1, Gga1, C5ar1, Rnf180, Nmt1, Dusp6, Pam, Thap2, Tmem60,
Tbk1, Arfgef1, Orai1, Spata17, Tfip11, Pdlim2, Hectd1, Fermt3, Itpka, Nisch, Ube2w, Pura, Top3a, Igfbp4, Sptlc2, Mbd2, Slc18a1, Trpm2, Nif3l1, Rab33a, Ezh2, Trim16, Elk4, Pi4ka, Sack1a,
Bmp2, Tmem150a, Hhat, Slc12a7, Isg15, Ssbp4, Hnrnpa2b1, B2m, Arid5a, P2ry13, Adamts6, Ptp4a1, Slc13a1, Cd300lb, Atg16l1, Ccno, Cdc37l1, Hjurp, Arl8a, Rock2, Cnp, Cd68, Rel, Neurl3, Arhgef1,
Ehbp1, Dnajc5, Slc44a3, Rala, N4bp2l1, Cops7b, Lgals9, Tgfb1, Pfkp, Atp8a1, Ccnt2, Lpin1, Cand1, Med31, Pacs1, Lrp10, Uck2, Cnpy3, Bcs1l, Sell, Glul, Cav2, Leap2, Nucks1, Mdm2,
Gfap, Sh3bp5l, Tob1, Oaz1, Hspa13, Tnfsf9, Naga, Plxdc1, Ambp, Twf1, Ntn5, Med15, Egr2, Zfp36l2, Btg2, Ipo9, Mlec, Tmem131, Ifrd1, Stk11ip, Depdc5, Tlr7, Rgs18, Frs2, Cenpo,
Trmt61a, Gli1, Dyrk3, Akna, Ankrd9, Rnase10, Otos, Cdk17, Zbtb4, Arid3a, Cdkn2c, Sesn1, Soat2, Zbtb2, Extl3, Whamm, Ppia, Psen1, Myh9, Ssrp1, Clec12b, St8sia4, Slc37a1, Sh3bgrl2, Ube4b,
Slc38a12, Bspry, Pogz, Fam78a, Pid1, Aim2, Abca7, Rassf2, Slc25a42, Cxcl10, Pnpla7, Sumo1, Phlpp1, Rxrb, Sh3pxd2b, Mustn1, Ddx23, Agbl5, Actr2, Masp1, Nub1, Fbxl20, Pfkfb4, Trpv2, Adm,
Tcirg1, Mtr, Wdr75, Fem1c, Gbp5, Nckap1l, Map3k3, Rap2a, Itgb8, Atxn1, Hcfc2, Nr4a1, Pabpc1, Ddit3, Mmp13, Lats1, Blzf1, Cast, Mical1, Amfr, Ift57, Dhx58, Inppl1, St3gal3, Susd1,
Atg10, Qsox1, Eif4e3, Cpt1a, Spop, Plekho2, Ncf1, Dmrta1, Rmnd5a, Nup93, Lgals3, Srfbp1, Clcn7, Psmd12, Prdx6, Trmt6, Alcam, Tmed5, Ddx18, Rac2, Josd1, Dock2, Nfkbie, Ms4a7, Ifna14,
Inpp5j, Irf1, Prdx5, Cpt2, Pitpna, Rbbp5, Tnfrsf13b, Alox12, Tnfsf14, Pik3ip1, Prss37, Cyp27b1, Cnot6l, Mgst1, Ubr4, Foxj3, Atad2b, Hvcn1, Mrpl2, Pigz, Sec24b, Kdm3b, Cpped1, Kdr, Tsn,
Sod2, Rexo1
